genomewide
Homo sapiens, Harmonizome dataset GeneRIF Biological Term Annotations

Set type: biological term
Association: gene-biological term associations from literature-supported statements describing functions of genes
Measurement: association by literature curation

Genes (410):
ATOH7 CYP1A2 ZCWPW1 DTNBP1 VAMP3 MITF SPON1 MYBPC3 ABCB1 GPSM1 IRF6 RUNX1T1 H2AX EZH2 CTC1 CAV1 ZNF676 ANOS1 PCSK9 MIR137 MTMR7 CACNA1C SRBD1 FCGR2A IL23R
TMEM39A C4BPA HNRNPC TAL1 EGR1 GABRA1 TPRN STIP1 GPC5 CELIAC2 JCAD LMNB1 MYC NEDD4 APOA1 HLA-DQB1 MECOM DUSP9 LRRC7 SLC2A9 PCLO MECP2 KIF11 FKBPL GPC1
SEMA3A NCOR1 COL5A1 NOD2 DFNB33 EBI3 HHEX MLXIPL STAT3 ATG16L2 TMPO LRP1 PARK16 PICALM FH C4BPB TARDBP FLG FAS CASR KITLG TYK2 RNF123 GRM7 RNLS
ITIH3 CTCFL HNF4A ARSG IFNL3 ITPR2 ATP2B4 PCSK6 MAF TCF7L2 OTP WFS1 PDE4D MYOD1 IGF1R RGS7 CAPN10 NELL1 RYR2 GATM U2AF2 MBD4 ELK1 ARHGAP10 SRCAP
BACE2 HMGA2 CACNB4 PROC CSK HLA-DQA1 TNFAIP3 SOD1 STN1 SCAI MYO7A RAB29 TGFB1 PPARG HLA-DPB2 PLAUR APOE IL17REL NR5A2 UGT2B17 PRSS1 CDKAL1 LIPC NFYA EP300
LTA BAG4 FOS CDKN2B-AS1 CELF1 PRDM16 ADIPOQ PMM2 BRAF HLA-B LGSN LRP5 PITX2 SRSF7 TSPAN2 KNG1 LDLR ABCA1 CELSR1 NIPA1 ADAD1 GATA2 SDC2 RORA TMEM132D
ZNF366 PFKM ACKR1 RBFOX1 REL FAIM2 HTT SREBF1 SLC16A13 NRGN TMEM258 MUC19 PAX5 DHFR FUS MET HLA-DRA LEPR HLA-DPB1 CAMSAP2 PIK3CA BLTP1 TLX3 TOP2A GABRD
NOTCH4 NCAN HDAC2 CTNND2 MARK1 C9orf72 NOS1AP IYD EFNA1 HKDC1 LAMA1 SDHA CH25H ADIPOR1 ATP1A2 IL21 AKR1B1 RAPGEF4 DNMT3L SH3RF1 LPA DPP6 ARHGAP29 GIMAP4 GSTM1
PPARA TNFSF11 TP53 DDX6 VAV3 IL2 ICAM1 PADI4 FGFR1 CUX1 APOB ACTN2 AKT1 LBX1 GATA1 NCF2 RUNX1 HLA-A LRRK2 NFIX TERT G6PC2 TRPM8 EQTN PI3
ABCA4 CLU PTPN22 HMGN5 PTPRD NNMT TYMS MSRB3 RAPGEF2 TMCO1 DIP2C H2AZ1 NRCAM GINS3 FLI1 SP1 BTNL2 CTPS2 PKNOX2 IFIH1 ITGAM SIGLEC14 IDH1 TYRO3 IL18
AIMP1 IGF1 ALK KLK3 KANK1 NR3C1 HOTAIR EGLN1 LHX3 VEGFA TNFRSF11A APOL1 IGFBP7 ITGB1 DNMT1 TNXB NGDN TNFRSF1A CTNNB1 REST PDK1 CYP3A4 ELOVL5 RBX1 BRF1
KLK2 ATM SDHB CLDN2 IL10 SGCG RASGRP1 FASN IL7R HHIP MC4R PLG ZFHX3 F7 HOXD13 SRD5A2 VAV2 HOXD9 ACE CD58 CDH13 TMEM106B GRK5 KIF21B CFTR
NFKB1 FTO IL10RA NOL3 C1QTNF7 MTRR CREBBP SORT1 CR1 CHL1 CDK6 HMG20A INHBB WDR1 UNC79 AUTS2 ACAN CD44 SVIL ART3 BST1 EGFR IRF8 DEXI KMT2D
DCC MGMT SNCA ERBB4 SRGAP1 ATG16L1 FADS1 H6PD JAZF1 PPARD SLC17A1 ZEB1 GDF5 SP7 VWF ZNF804A FADS2 TMED3 TCF4 KCNIP4 ELF1 TMEM163 PRSS2 NCSTN DLG3
YEATS4 ABCA7 ADAM33 GPBAR1 MTOR PROM1 COPS2 CYP46A1 IL13 CRP IL2RA GCG ZNF433 FPGS SOX12 BASP1 CIBAR2 CSF1R RNASEH2B DISC1 MSMB PTEN HS3ST3B1 DRD2 CARD9
ANKRD55 SETD2 ERBB2 FN1 EHMT2 CYP1A1 KIF16B IL6 UMOD GNA11 ELAVL1 CTCF PHACTR1 IKZF1 APP RAD51B PTPN2 PRORP KCNJ11 RNASEL CLEC16A FRMD6 VRK2 PAX6 MBD2
SLC30A8 EPHA2 CDHR3 CCL2 FOXC1 GLUL SLC45A3 GRN CDX2 NCF4
